CDP-diacylglycerol-glycerol-3-phosphate 3-phosphatidyltransferase activity
Candida dubliniensis CD36, Gene Ontology annotations

Catalysis of the reaction: sn-glycerol 3-phosphate + CDP-diacylglycerol = 3-(3-sn-phosphatidyl)-sn-glycerol 1-phosphate + CMP + H+.

Identifier: GO:0008444
Parent terms: is a CDP-alcohol phosphatidyltransferase activity
Aspect: molecular function
Evidence codes: IEA electronic annotation

Genes annotated directly (1):
- CD36_00110 (cardiolipin synthase): enables, IEA
